Organism: Homo sapiens
Source: Probes & Drugs

Targets (5):
- ASH2L (ASH2 like, histone lysine methyltransferase complex subunit): biochemical pActivity 6.52
- KMT2A (lysine methyltransferase 2A): biochemical pActivity 9.05
- RBBP5 (RB binding protein 5, histone lysine methyltransferase complex subunit): biochemical pActivity 6.52
- DPY30 (dpy-30 histone methyltransferase complex regulatory subunit): biochemical pActivity 6.43
- WDR5 (WD repeat domain 5): biochemical pActivity 9.05

Compound: MM-401 (TFA)
